# bone osteosarcoma

Organism: Rattus norvegicus
Source: Rat Genome Database disease ontology annotations
Evidence codes: ISO sequence orthology

An osteosarcoma that is an usually aggressive malignant bone-forming mesenchymal neoplasm arising from the bone. It may arise de novo or from a pre-existing lesion of the bone. Pain and a palpable mass are the most frequent clinical sign and symptom. It may spread to other anatomic sites, particularly the lungs.

Genes annotated directly (4):
- Chek2 (checkpoint kinase 2): ISO from ClinVar PMID:10617473
- Efemp2 (EGF-like fibulin extracellular matrix protein 2): disease progression, ISO PMID:27157136 | exacerbates, ISO PMID:28339091
- Rb1 (RB transcriptional corepressor 1): ISO from ClinVar PMID:10486322
- Tp53 (tumor protein p53): ISO from ClinVar PMID:10411893

Identifier: DOID:3376
Synonyms: osteosarcoma of bone; primary osteosarcoma of bone
Parent terms: is a osteosarcoma
